Organism: Homo sapiens
Source: ChEA3 tissue library, ovary
Content: genes co-expressed with the factor in samples of this tissue

Co-expressed genes (300):
GS1-44D20.1, RP4-575N6.2, RP11-274J7.3, DPH3P2, RPS27AP2, AC004893.10, RP5-827C21.1, CTD-3035D6.1, SNX18P3, GLRA3, ZNF807P, NANOGNBP3, OR52X1P, DOCK11P1, RP11-416N13.1, RPS20P24, RPS8P3, RP11-293A21.2, DHX9P1, MYCT1, SLC35G4, RPL13P4, PAIP1P1, RP11-506B6.7, KAT2A,
NPIPA8, CTD-2014B16.2, FEM1AP4, GAB3, RP11-388M20.7, RP11-211N8.3, PABPC1L2B, EEF1A1P22, TUBGCP5, DDX31, FTH1P23, KCNQ5, ADAM21P1, PECR, GAPDHP46, CTD-2540L5.9, AC008746.5, PDE4DIPP4, ZNF326, FANCE, SETP4, SEC14L5, EEF1A1P15, ACBD4, RP11-578F21.3,
CHEK1, NPIPA5, NOL12, MTND2P12, ATXN1, SERINC4, MTCO3P22, SPDYE9, FKBP14, MAST1, LAGE3P1, RPL23AP36, ANKRD13C, TTC29, RP11-390M11.1, NPM1P26, P2RX3, SUCLG2P2, TPST1, CYP7B1, FOXI3, CTD-2521M24.4, HNRNPA1P14, RABL2A, PGAM4,
MIOX, RALGAPA2, AC003002.6, ZNF415P1, KRT18P31, SHC3, SETD4, MTMR14, RALGAPA1P1, DUOX1, DEAF1, RP11-176H8.1, METTL5, EEF1A1P27, PODNL1, FBXO15, CFAP46, TBC1D32, CHST5, FAM184B, AF011889.5, MTND6P3, TM4SF20, MKRN5P, PMCHL1,
HOGA1, FDPSP7, RECQL5, CMKLR1, GFRA2, GIN1, MUC6, RP11-390P2.2, CIRBP, EEPD1, RPS6P25, RPL5P4, DOK2, HSP90AB3P, RNF122, SPDYE11, RPL7P41, C6orf118, TMEM256-PLSCR3, CRYGN, GS1-124K5.12, CALML4, RP11-989E6.13, GAPDHP40, ZNF286A,
LRIG2, KIF19, NDUFB4P11, HRNR, KHDRBS3, ZNF577, AMN1, ATP6V1G2, SPDYE10, XRRA1, DENND2D, RP4-730K3.3, FTH1P20, GTF3C2, SDF2, TRNT1, LRRC2, KRT2, FLJ42102, SH2D1B, PIK3C2B, FAN1, PTDSS1, ZBTB3, EEF2KMT,
DRAXIN, BBS1, RP11-510I21.1, TRIM71, KLF17P1, MTO1, SUZ12P1, ZNF347, RNF8, GPR108, AC003006.7, LINC00674, PAEP, AGO2, CD300A, ZNF780A, PRORSD1P, ERFE, AC110926.4, LGMN, RP11-849H4.2, GDF9, AC096579.13, AL023806.1, RP11-483G21.3,
JPH2, ZBTB35, ZBTB39, VPS11, ANKRD23, MED18, TTLL5, CLPX, RP11-92K2.2, STEEP1, MAP3K6, CCDC40, ZNF665, TBC1D8, PDE4A, SMG9, TMEM213, TRIM52, DALRD3, TRIM22, ICA1L, SPECC1, TBC1D3JP, SLC25A16, LMBR1L,
RSKR, CHIT1, CBX7, EEF1A1P3, DNAJC22, CLCC1, LRRC38, MRPL45, JOSD1, SLC52A3, TMEM186, ZNF821, RP11-162G10.1, DNAJC12, RP11-347C12.1, PRXL2C, ZNF683, RABGAP1L, PDHX, RPS11P6, MTCO1P1, PHF12, ARPC5L, PIGH, CRLF2,
HSP90AA2P, EEF1A1P29, ENO1P1, SWAP70, FASLG, VWA5B1, SLC1A2, BCLAF3, ZNF438, SIGLEC15, MYRIP, NFKBIZ, ASB11, KAT8, TRIM13, EEF1A1P30, XKR9, IFT22, HOPX, SART3, ZNF558, KIAA1755, HAVCR2, MZF1, RPF1,
MARCKSL1P2, SNX7, ZNF554, CORO2A, RFESD, BST1, AGER, ZNF333, CNOT2, MAN2B1, B4GALNT3, DIAPH1, CH17-472G23.4, RP11-302B13.5, NBPF3, DEMA1, AC004953.1, NEURL2, ALKBH6, MYOZ3, ZNF667, PLXNA2, NLRP13, NOL10, FTH1P10,
RP5-961K14.2, GPRASP3, SYNJ1, FAM227A, PRKN, RIN3, UBE2MP1, RHBG, SMIM10L1, RBM47, DBR1, CHEK2, CROCC2, GPX1P1, MPP1, CFAP74, CMSS1, RP1-179P9.3, RPL3P7, DMP1, GAPDHP38, SEPTIN7P9, TLR5, SLC31A1, LANCL3

Transcription factor: POU6F1 (POU class 6 homeobox 1)
